Organism: Sus scrofa
Source: miEAA, GO Annotations indirect mature

microRNAs (1):
- ssc-miR-143-3p

microRNA set: proton-transporting ATPase activity, rotational mechanism (GO:0046961)
